KIAA0564
Homo sapiens, Enrichr library BioPlex 2017

Set type: proteins that physically interact with the named protein or belong to its complex
Resource: http://bioplex.hms.harvard.edu/

Genes (12):
NUDT12, HSPB8, BMP5, BMP7, KERA, PROSER2, DKKL1, PARP16, EEF1D, CLEC11A, IDI1, ENDOV
